microRNA set: Abcf1
Species: Mus musculus
Database: miEAA, miRTarBase mature

microRNAs (1):
- mmu-miR-9-5p
